Compound: LAWSONE
Species: Homo sapiens
Database: Probes & Drugs

Targets (10):
- MAPT (microtubule associated protein tau): biochemical pActivity 4.95
- FBXO3 (F-box protein 3): biochemical pActivity 4.8
- HPGD (15-hydroxyprostaglandin dehydrogenase): biochemical pActivity 4.55
- KDM4E (lysine demethylase 4E): biochemical pActivity 4.55
- ALDH1A1 (aldehyde dehydrogenase 1 family member A1): biochemical pActivity 4.6
- CYP3A4 (cytochrome P450 family 3 subfamily A member 4): biochemical pActivity 4.6
- RHODESAIN: covalent; biochemical pActivity 4.48
- PTPN22 (protein tyrosine phosphatase non-receptor type 22): biochemical pActivity 5.25
- FFP: biochemical pActivity 4.1
- P2RX7 (purinergic receptor P2X 7): biochemical pActivity 4.12
